Pathway: sphingosine and sphingosine-1-phosphate metabolism
Species: Homo sapiens
Database: Biocyc, Enrichment Map gene sets
Identifier: PWY3DJ-11470

Genes (13):
- ACER1 (alkaline ceramidase 1)
- SGPP1 (sphingosine-1-phosphate phosphatase 1)
- SPHK1 (sphingosine kinase 1)
- SGPP2 (sphingosine-1-phosphate phosphatase 2)
- ACSL1 (acyl-CoA synthetase long chain family member 1)
- ACSBG1 (acyl-CoA synthetase bubblegum family member 1)
- SLC27A2 (solute carrier family 27 member 2)
- ASAH2 (N-acylsphingosine amidohydrolase 2)
- PTGR1 (prostaglandin reductase 1)
- ACER2 (alkaline ceramidase 2)
- SPHK2 (sphingosine kinase 2)
- ASAH1 (N-acylsphingosine amidohydrolase 1)
- ACSBG2 (acyl-CoA synthetase bubblegum family member 2)
